R. norvegicus
Rattus norvegicus, miEAA, MirGeneDB node family precursor

microRNAs (6):
rno-mir-3559, rno-mir-6329, rno-mir-3558, rno-mir-3580, rno-mir-6324, rno-mir-3593
